Saurida elongata: curated Gene Ontology annotations
Source: UniProt-GOA
Evidence codes: EXP inferred from experiment

cytoplasm (cellular component, GO:0005737)
- P84476 (Myofibril-bound serine protease): located in, EXP PMID:10817913
